Organism: Rattus norvegicus
Source: miEAA, KEGG mature

microRNAs (50):
- rno-miR-30c-5p
- rno-miR-181a-5p
- rno-miR-29a-3p
- rno-miR-133a-3p
- rno-miR-322-5p
- rno-miR-92a-3p
- rno-miR-24-3p
- rno-miR-350
- rno-miR-223-3p
- rno-miR-382-5p
- rno-miR-378a-5p
- rno-miR-17-5p
- rno-miR-93-5p
- rno-miR-320-3p
- rno-miR-221-5p
- rno-miR-499-5p
- rno-miR-9a-5p
- rno-miR-129-5p
- rno-miR-124-3p
- rno-let-7a-5p
- rno-miR-338-3p
- rno-miR-351-3p
- rno-miR-27a-3p
- rno-miR-221-3p
- rno-miR-21-5p
- rno-miR-30b-5p
- rno-miR-1-3p
- rno-miR-185-5p
- rno-miR-344b-1-3p
- rno-miR-98-5p
- rno-miR-16-5p
- rno-miR-106b-5p
- rno-miR-542-3p
- rno-miR-34a-5p
- rno-let-7d-3p
- rno-miR-18a-5p
- rno-miR-30a-5p
- rno-let-7c-5p
- rno-miR-144-3p
- rno-miR-199a-5p
- rno-miR-146a-5p
- rno-let-7i-5p
- rno-miR-363-3p
- rno-miR-222-3p
- rno-miR-30c-1-3p
- rno-miR-138-5p
- rno-miR-26b-5p
- rno-miR-15b-5p
- rno-miR-384-5p
- rno-let-7b-5p

microRNA set: Epstein-Barr virus infection
